combined immunodeficiency and megaloblastic anemia with or without hyperhomocysteinemia
Xenopus tropicalis, Alliance of Genome Resources disease annotations

A vitamin metabolic disorder characterized by combined immunodeficiency, megaloblastic anemia, and variable additional phenotypes including hyperhomocysteinemia, hemolytic uremic syndrome, macrocytosis, epilepsy, hearing loss, retinopathy, mildly impaired intellectual development, lymphopenia involving all subsets, and low T-cell receptor excision circles that has material basis in compound heterozygous mutation in the MTHFD1 gene on chromosome 14q23.

Identifier: DOID:0070742
Synonyms: CIMAH; methylenetetrahydrofolate dehydrogenase 1 deficiency; MTHFD1 deficiency
Parent terms: is a vitamin metabolic disorder; is a autosomal recessive disease; is a combined immunodeficiency; is a megaloblastic anemia
Evidence codes: IEA electronic annotation

Associated genes (1):
- mthfd1 (methylenetetrahydrofolate dehydrogenase (NADP+ dependent) 1, methenyltetrahydrofolate cyclohydrolase, formyltetrahydrofolate synthetase): implicated via orthology, IEA based on MTHFD1 (Hsa)
